# NR2F6 (nuclear receptor subfamily 2 group F member 6)

Organism: Homo sapiens
Source: ChEA3 tissue library, heart
Content: genes co-expressed with the factor in samples of this tissue

Co-expressed genes (300):
CDC34 MRPS26 ZNF787 THAP11 MRPS34 ZNF219 MBD3 MRPL28 RBM42 LAGE3 ZNF444 TRABD SAMD1 POLRMT BBLN LRRC14 ANTKMT LRP3 PAGR1 NT5C METTL26 TIMM17B NELFB FKBP8 LZTS2
SLC33A2 IRF2BP1 ADCK5 ABHD17A REPIN1 PTDSS2 ADAT3 ABHD8 DUS1L TPRN WDR18 ZNF511 HDAC5 EGLN2 SCAND1 PIGQ SCRIB PDXP MAP2K2 CTBP1 SIVA1 RHBDD3 TMEM160 TBL3 OXLD1
LYPLA2 NUBP2 DYNC2I2 STRN4 NOSIP HDHD5 SLC25A39 PPP1CA OTUB1 FBXL15 PUF60 TSSC4 RNPS1 SDHAF1 PWWP2B ADRM1 H1-10 DHX30 TMEM129 TELO2 GPS1 PIN1 TAF6L ZFTRAF1 GET4
BRAT1 DNPH1 HSPBP1 NME3 PPP1R37 MVB12A CNPY3 GPSM1 CLPP ATAD3A RABL6 PPP1R26 SAC3D1 MIIP CHMP1A PAXX SIX5 TRIR INTS15 SGTA GTPBP3 REXO1 SSNA1 C19orf53 SELENOO
RPUSD1 ARF5 UCK1 LSM4 PEMT ZC3H3 PTOV1 NOC2L COQ8B MLST8 REX1BD C1orf159 COPE RP5-1187M17.10 XAB2 THAP4 MTFP1 DGCR6L RAB40C AGAP3 ERI3 FBXO46 TPGS1 ARRDC1 XKR8
MIB2 CRACR2B TEAD2 TP53I13 MAP1S E4F1 APBB1 DHX34 BACC1 ID3 EIF3G TAF6 LRRC75B NUDT16L1 PLEKHH3 SLC39A3 ATG4D FAAP100 C8orf82 SMARCB1 TIGD5 SSBP4 INTS1 SHARPIN DOHH
TRAF2 ISOC2 MCRIP1 CD320 BAP1 TMEM9 AURKAIP1 RUVBL2 GIT1 CCDC102A FIZ1 PMPCA ZNF768 RPS19BP1 GTPBP6 DRG2 PREB PPP2R1A SURF2 CDK9 MPND PRKAR1B TUBB4B FAM3A TRMU
EIF4EBP1 PCBP4 SHC2 SMG5 SARS2 GADD45GIP1 BAK1 CD2BP2 MCAT ZNF574 PYGO2 SPSB3 ZNF598 NHP2 HEXD ENDOG NFKBIL1 MZT2B HS6ST1 KLHDC3 PSMB6 TRAPPC6A FAM89B POLD2 RABEP2
GPR153 PRXL2B NT5C3B RPS15 EXOSC4 APEH ITPKA ZNF775 SF3B5 AAMP ARMC6 SART1 METRN MTCH1 LRFN4 AKR7A2 PTGES2 DDX54 PIAS4 SPATA2L TNIP2 ZBTB42 ACD CHLSN NAPRT
SERTAD3 DCAF15 PGAP6 HMG20B AKAP8L LRRC61 VPS28 RPL35 BCAR1 SLX9 LRRC47 LAMTOR1 HSD17B10 PACS2 MED25 PPP1R16A TMEM141 CCDC106 RFXANK COMTD1 INTS11 TMEM259 FASTK MRPS18A PNKP
TMED1 RTKN PEX16 MRPL43 RGL2 PTPA B4GAT1 MVB12B MED22 ECI1 PRX ZNF358 MCRIP2 RHOT2 CXXC5 KATNB1 BANF1 NKX2-5 SCAF1 SPATC1L CDIP1 VPS4A RASSF7 RPP25L MIER2
IRF2BPL SPOUT1 CIAO3 NUDC RALY ALDH16A1 ZNF579 WDR83OS COASY PPP5C CCAR2 PGP AKAP17A THOP1 ATG4B DHRS13 MAF1 HMBS PMF1 RNF5 DEAF1 PHETA1 ALDH4A1 R3HDM4 DUS3L
